Organism: Mus musculus
Source: DIANA-TarBase v9

Targets supported by HITS-CLIP (4):
Pom121 Cdc50a Macf1 Zbtb7b

microRNA: mmu-miR-509-5p
